# MAD2L2

Organism: Homo sapiens
Source: miEAA, NPInter mature

microRNAs (2):
- hsa-miR-187-3p
- hsa-miR-1229-3p
